Organism: Homo sapiens
Source: Harmonizome dataset COSMIC Cell Line Gene Mutation Profiles
Set type: cell line
Association: gene-cell line associations by mutation of gene in cell line
Measurement: gene mutation by data aggregation

Genes (334):
OR52E4, MAMDC4, PCDHGA2, OR4C46, IL20RB, CCDC18, FOXD4L1, MUC16, ERBB2, MUC19, HSF2, SHISA9, COL6A6, NUP107, SLC9A3, FHOD1, NHLH2, PPP1R16A, ADAM21, CNTNAP3B, COL4A4, PAH, RABEP1, NAA60, SCRIB,
GPR160, EXOSC8, KATNAL2, TRPM2, GUSB, OTUD4, ZP3, PCDHA3, FAM181A, PNPT1, EOGT, PRDM9, EIF5A2, GTF3C1, PNMA5, POMT1, OTOG, IFT172, COMT, SYNE2, TDRD9, FLACC1, UTS2B, TPSAB1, ACSM4,
STARD7, EPPK1, EXOC3L2, DIO3, HOXB8, PRSS35, PCNT, PDE2A, TMEM11, AKR1B15, ZNF729, FAM124B, CCDC125, DPH5, RDH11, PRAMEF4, MRPS18A, KATNIP, CLTCL1, TMEM63B, TMEM67, EPHA10, ANKHD1-EIF4EBP3, DDX51, AMPH,
FAM13B, NUFIP2, GPLD1, DMXL2, TNIP1, ERI2, ACSM2A, KRTAP10-2, PRAME, SCLT1, KIF2C, EFTUD2, FOXC1, CAPRIN1, PSG6, MIDN, CRIPAK, MAGEB6, OTOGL, NRDC, CHIC1, PUS7L, UNC13D, PCDHA5, MUC4,
CPZ, KIF26B, GFPT1, PPARG, ELP3, HAGHL, ZNF230, MAOA, NUTM2D, OR2F2, CCPG1, FLT3, PSD, MC2R, LRRC43, NOX5, TLN1, SCUBE1, TTN, PARD3B, WDR90, ANKRD11, LILRA2, RREB1, DDX43,
SSTR3, E2F8, KCNMB3, CYP1A2, IQCC, HRNR, CDK12, NPSR1, PLEKHF1, ASB18, ACTL7B, JPH1, NFE2L1, TDRD5, BCL11A, CEL, BLTP3B, PIDD1, REXO1, TNFSF11, MYT1L, SETBP1, PWP2, FAM47C, R3HDM1,
BARHL1, RGS20, COL6A2, CUZD1, TARS3, CYB561A3, MAST4, TANC2, ACACB, LIN54, ADAMTS9, GOLGB1, COL25A1, RBMS1, A2ML1, RPL23A, UBA6, AHNAK, LAMB2, KIAA1671, BECN1, EZH2, TTC21A, IL7R, KIFC1,
PTPRG, CTSV, ELOVL2, ANKHD1, LHX1, IL31RA, PDZD4, PHLPP2, ITGB3, TPSD1, FBRS, WWOX, EHMT1, HIPK1, AGFG2, GNA13, ZNF99, MEGF11, SMPD2, GGT1, CARMIL3, ZNF860, LIMK2, RAD51, ZNF90,
NPAS4, DGCR8, SLC26A4, SON, HERC2, WNK2, CHD4, CCDC86, UBR5, ADAMTSL2, USH1G, PLD1, HPD, OR13C5, MFNG, WDR19, KRTAP19-3, SPATA3, POU6F2, LRRTM4, NPFFR2, SRSF6, OR52M1, GAA, NAA38,
DOCK9, EIF2D, AHNAK2, SHISA6, OGT, COL19A1, CEP170B, HIVEP2, VWCE, BACH2, ITGB6, NLRP5, SI, SLC45A2, SBK2, JARID2, DCP1B, LTA4H, CEP68, ZNF106, NOS3, MSL2, TNXB, EIF2AK4, PCDHB12,
RSPH3, SEC22A, PLEKHG2, MAPK8IP2, ZNF253, COA7, UNC13B, EFEMP1, ITPR3, PSME2, FPR1, KRTAP10-9, KIF20A, LARGE1, KLHL1, DMTN, CBR1, SLC19A3, PRR14, OR4A5, FLCN, NPDC1, FLG2, QRICH2, NOMO1,
PLEKHM1, AKT1, GPR152, DYNC1I1, WDR6, SH3RF3, NLRP9, KIRREL3, CRHR2, KCNH1, PAXBP1, PLEKHA6, DCHS2, MYH15, KPNA3, ADAMTS7, NPM1, CSMD1, KIF12, OR4C12, CLASP2, TMC6, RB1CC1, MYH7, CHRM4,
SMYD5, RGL1, EEFSEC, TRAK2, STK26, ZFAT, THBS1, TRANK1, NSD3, PRB4, ARK2C, CTCFL, SMARCA4, TNNI3K, MAZ, LAMC1, SLC25A12, ZNF486, OR13C2, UBA2, ABCC5, HTR1B, PCDHG@, ADAMTS13, CLEC18B,
LMO7, C9, SFTA3, ITGA10, KAT6B, BAZ1B, SULT1C4, SQLE, WIPI1

Set: D-245MG
cell line derived from central_nervous_system (Catalogue of Somatic Mutations In Cancer)
